trehalose metabolic process
Canis lupus familiaris, Gene Ontology annotations

The chemical reactions and pathways involving trehalose, a disaccharide that consists of two molecules of glucose and is isomeric with sucrose.

Identifier: GO:0005991
Synonyms: mycose metabolic process; mycose metabolism; mykose metabolic process; mykose metabolism; trehalose metabolism
Parent terms: is a disaccharide metabolic process
Child terms with annotated genes: trehalose catabolic process (1)
Aspect: biological process
Evidence codes: IEA electronic annotation

Genes annotated directly (1):
- TREH (trehalase): involved in, IEA
